Organism: Homo sapiens
Source: Enrichr library UK Biobank GWAS v1
Set type: genes mapped to variants associated with a trait
Resource: https://www.ukbiobank.ac.uk/tag/gwas/

Genes (196):
NXPH1, RUNX1, SHROOM4, OR51E2, KCND2, PLCH1, NMNAT3, TENM3, ABRAXAS1, CSMD1, NPAS2, MAP3K5, PLCE1, ZNF423, FAM169BP, CCNG1, DSCAML1, FERD3L, SFRP2, TCEAL2, ACTL7B, CHLSN, CNIH3, G6PC1, SOX14,
FST, ZNF385D, COPS2, RDH14, TNFSF11, ADHFE1, ARHGAP18, RIMS2, FAT3, KPNA7, PARN, ADGRL2, CYSLTR1, GYS1, DTWD2, C10orf90, DMD, C5orf63, CCDC85C, TCP11, LHFPL5, ANKRD28, FOXG1, CADM2, FANK1,
BCAR3, DDX53, INPP5D, FBN1, ST8SIA4, RBMS1, GGTLC1, ADAMTS16, MACROD2, SLC35E3, RSAD1, PCDH15, NCOR2, SPAG16, TRHDE, NPAS4, SGCZ, PYROXD2, TAF5L, FAM222B, TDP1, TOX2, PSMA6, ERBB4, RPRD2,
SLITRK1, THSD4, RRP1B, PBDC1, HDGFL1, CNTNAP2, SSTR4, TBL1X, MLST8, TSLIG3A, SEC16B, TEK, GABRA1, PPP2R3A, FADS6, TRIM5, GTSCR1, ATRX, RAD51B, B3GALNT1, ELMO1, CAMK1D, FRMD6, SMIM2, CNTN5,
ZMAT1, XPNPEP1, CENPW, ZFAT, P2RY10, OTOL1, RNF6, NEK10, POU3F4, EAPP, FOXD3, ANO5, THSD7A, KCNQ5, MTM1, PPM1K, CFAP20DC, CDK14, EYS, QPCT, LINGO2, PALMD, OLFM4, USP31, IL1RAPL1,
AREG, HECTD2, MUC16, MSI2, GYPC, CFI, KIAA1671, RAB28, LRP12, CPXCR1, SPATA32, PTTG1, DST, PHF21A, FAM110B, FOXI1, PRDM5, ERLIN2, PLEKHG7, PPP4R2, GABRG3, IPO11, HUWE1, PSAPL1, ZBBX,
TUSC3, HELZ, MEF2C, PTPRK, PLD1, FAM9A, DUSP10, FBXO33, SLC35G2, ZFHX3, SEMA3D, SLC5A7, NR0B1, BTBD9, SLC4A3, FAF2, DPRX, EOMES, PAPPA, LPL, COPG2, GABRG2, KIAA0087, FBXL4, CPQ,
SLC8A1, PELI2, BRINP3, CDH10, SYNE2, MRGPRX3, ZNF521, AHI1, HPDL, PIP5K1C, TSHZ3, ZC3H3, LHX5, ATRN, NDC80, P4HB, ADGRD2, S1PR3, JAZF1, COL6A5, MECOM

Set: Left 6mm regularity index 5162 raw
